isthmus(WBbt:0003734)
Caenorhabditis elegans, WormEnrichr library Anatomic Associations WormBase 2018

Set type: genes associated with an anatomical structure

Genes (15):
akt-2, ncx-2, ent-1, asna-1, akt-1, mps-4, grd-13, ncx-8, ent-2, ltd-1, flr-4, gon-14, csq-1, itr-1, mkk-4
